Organism: Danio rerio
Source: Gene Ontology annotations
Aspect: biological process
Evidence codes: IEA electronic annotation

Genes annotated directly (3):
- slc18a2 (solute carrier family 18 member 2): involved in, IEA
- slc18a3a (solute carrier family 18 member 3a): involved in, IEA
- slc18a3b (solute carrier family 18 member 3b): involved in, IEA

Further genes annotated to more specific terms (48):
- abcg4a (ATP binding cassette subfamily G member 4a)
- apoeb (apolipoprotein Eb)
- flvcr2b (FLVCR choline and putative heme transporter 2b)
- ldlra (low density lipoprotein receptor a)
- abca7 (ATP binding cassette subfamily A member 7)
- apoa1a (apolipoprotein A1a)
- abcb11a (ATP binding cassette subfamily B member 11a)
- stard4 (StAR related lipid transfer domain containing 4)
- zgc:162608 (zgc:162608)
- vps18 (VPS18 core subunit of CORVET and HOPS complexes)
- npc2.1 (NPC intracellular cholesterol transporter 2, tandem duplicate 1)
- nus1 (NUS1 dehydrodolichyl diphosphate synthase subunit)
- star2 (steroidogenic acute regulatory protein 2)
- slc5a3b (solute carrier family 5 member 3b)
- abcb11b (ATP binding cassette subfamily B member 11b)
- si:cabz01068815.1 (si:cabz01068815.1)
- stab2 (stabilin 2)
- stard3 (StAR related lipid transfer domain containing 3)
- apobb.2 (apolipoprotein Bb, tandem duplicate 2)
- aqp7 (aquaporin 7)
- abca5 (ATP binding cassette subfamily A member 5)
- apobb.1 (apolipoprotein Bb, tandem duplicate 1)
- flvcr2a (FLVCR choline and putative heme transporter 2a)
- slc10a1 (solute carrier family 10 member 1)
- slc16a3a (solute carrier family 16 member 3a)
- apoba (apolipoprotein Ba)
- slc2a13b (solute carrier family 2 member 13b)
- zgc:63569 (zgc:63569)
- slc51a (solute carrier family 51 member A)
- soat1 (sterol O-acyltransferase 1)
- star (steroidogenic acute regulatory protein)
- slc29a4a (solute carrier family 29 member 4a)
- stra6 (signaling receptor and transporter of retinol STRA6)
- slc6a2 (solute carrier family 6 member 2)
- aqp10b (aquaporin 10b)
- npc1l1 (NPC1-like 1)
- apoa1b (apolipoprotein A1b)
- npc1 (Niemann-Pick disease, type C1)
- vipb (vasoactive intestinal peptide b)
- abcd1 (ATP binding cassette subfamily D member 1)
- slc5a3a (solute carrier family 5 member 3a)
- scarb1 (scavenger receptor class B, member 1)
- vip (vasoactive intestinal peptide)
- slco1d1 (solute carrier organic anion transporter family, member 1D1)
- slc10a4 (solute carrier family 10 member 4)
- stra6l (STRA6-like)
- relch (RAB11 binding and LisH domain, coiled-coil and HEAT repeat containing)
- slc5a8l (solute carrier family 5 member 8, like)

GO term: organic hydroxy compound transport
The directed movement of an organic hydroxy compound (organic alcohol) into, out of or within a cell, or between cells, by means of some agent such as a transporter or pore. An organic hydroxy compound is an organic compound having at least one hydroxy group attached to a carbon atom.
Identifier: GO:0015850
Synonyms: organic alcohol transport
Parent terms: is a transport
Child terms with annotated genes: bile acid and bile salt transport (8); lactate transport (2); polyol transmembrane transport (2); myo-inositol transport (3); sterol transport (24); ethanolamine transport (3); retinol transport (2); catecholamine secretion (2); serotonin uptake (2); catecholamine uptake (2)
